Organism: Homo sapiens
Source: Alliance of Genome Resources disease annotations
Evidence codes: IAGP association of genotype and phenotype

Associated genes (1):
- SLC25A21 (solute carrier family 25 member 21): implicated, IAGP

Disease: mitochondrial DNA depletion syndrome 18
A mitochondrial DNA depletion syndrome characterized by early onset progressive weakness, atrophy of the distal limb muscles, and multiple mitochondrial oxidative phosphorylation deficiencies that has material basis in homozygous mutation in the SLC25A21 gene on chromosome 14q11.3.
Identifier: DOID:0070449
Synonyms: MTDPS18; SLC25A21-RELATED CONDITION
Parent terms: is a autosomal recessive disease; is a mitochondrial DNA depletion syndrome
